# associative memory phenotype

Organism: Caenorhabditis elegans
Source: WormBase phenotype annotations

Animals exhibit variations in their recalled and repeated responses to stimuli they are exposed to during learning and memory paradigms, compared to controls.

Genes whose perturbation gives this phenotype (5):
- try-11 (Peptidase S1 domain-containing protein): (allele) WBPaper00067477
- try-8 (Peptidase S1 domain-containing protein): (allele) WBPaper00067477
- W02G9.4 (CUB domain-containing protein): (allele) WBPaper00067477
- try-13 (Peptidase S1 domain-containing protein): (allele) WBPaper00067477
- bli-5 (Kunitz-type protein bli-5): (allele) WBPaper00067477

Further genes annotated to more specific terms (44):
lsy-27, sra-11, wrk-1, K11E8.7, jkk-1, tdc-1, mbr-1, ins-10, jnk-1, egl-30, F26C11.6, ccdc-149, skr-5, unc-4, glr-1, add-1, F55A4.3, slo-1, crh-1, stau-1, unc-86, nmr-2, H12I13.1, tag-273, set-30,
nlp-79, F35C8.8, F41D9.11, nid-1, eat-4, magi-1, F55A4.4, hda-4, mgl-1, tag-234, tax-4, unc-43, Y57G11A.226, eol-1, F26C11.5, nmr-1, zip-5, K01A6.18, ttx-3

Identifier: WBPhenotype:0002564
Synonyms: associative memory abnormal; associative memory variant
Parent terms: is a behavior phenotype; is a organism environmental stimulus response variant
Child terms with annotated genes: associative memory defective (31); associative olfactory memory phenotype (13); long-term associative memory phenotype (3); short-term associative memory phenotype (1)
